Organism: Homo sapiens
Source: CellMarker 2.0
Tissue: Skin
Condition: Melanoma

Marker genes (3):
- ALCAM (activated leukocyte cell adhesion molecule): reported as CD166; review (PMID 34272152)
- NESTIN: review (PMID 34272152)
- PROM1 (prominin 1): reported as CD133; experiment (PMID 26208390); review (PMID 34272152)

Cell type: Cancer stem cell, Skin, Melanoma
Papers: Evaluation of the expressions pattern of miR-10b, 21, 200c, 373 and 520c to find the correlation between epithelial-to-mesenchymal transition and melanoma stem cell potential in isolated cancer stem cells. Cellular & molecular biology letters 2015 (PMID 26208390) | ALCAM/CD166: A pleiotropic mediator of cell adhesion, stemness and cancer progression. Cytokine & growth factor reviews 2021 (PMID 34272152)
